Set: rna polymerase ii activating transcription factor binding
Species: Homo sapiens
Database: Harmonizome dataset GO Molecular Function Annotations
Description: Interacting selectively and non-covalently with an RNA polymerase II transcription activating factor, a protein involved in positive regulation of transcription. (Gene Ontology, GO_0001102)
Link: http://amigo.geneontology.org/amigo/term/GO:0001102
Set type: molecular function
Association: gene-molecular function associations from curated gene annotations
Measurement: association by literature curation

Genes (36):
- ATF2 (activating transcription factor 2)
- BEX1 (brain expressed X-linked 1)
- BHLHE40 (basic helix-loop-helix family member e40)
- BHLHE41 (basic helix-loop-helix family member e41)
- CREB1 (cAMP responsive element binding protein 1)
- CREBBP (CREB binding lysine acetyltransferase)
- CTNNB1 (catenin beta 1)
- DUSP26 (dual specificity phosphatase 26)
- EGR2 (early growth response 2)
- EOMES (eomesodermin)
- EP300 (EP300 lysine acetyltransferase)
- HEY2 (hes related family bHLH transcription factor with YRPW motif 2)
- HIPK2 (homeodomain interacting protein kinase 2)
- HNF4A (hepatocyte nuclear factor 4 alpha)
- IFI27 (interferon alpha inducible protein 27)
- ISL1 (ISL LIM homeobox 1)
- JUN (Jun proto-oncogene, AP-1 transcription factor subunit)
- LDB1 (LIM domain binding 1)
- LMO2 (LIM domain only 2)
- MAD2L2 (mitotic arrest deficient 2 like 2)
- NCOR1 (nuclear receptor corepressor 1)
- NEUROD1 (neuronal differentiation 1)
- NFE2L2 (NFE2 like bZIP transcription factor 2)
- NHLH2 (nescient helix-loop-helix 2)
- PITX2 (paired like homeodomain 2)
- POU1F1 (POU class 1 homeobox 1)
- RB1 (RB transcriptional corepressor 1)
- SETD3 (SET domain containing 3, actin N3(tau)-histidine methyltransferase)
- SIN3A (SIN3 transcription regulator family member A)
- SMAD3 (SMAD family member 3)
- TBX20 (T-box transcription factor 20)
- TBX3 (T-box transcription factor 3)
- TBX6 (T-box transcription factor 6)
- TBXT (T-box transcription factor T)
- TP53BP1 (tumor protein p53 binding protein 1)
- ZFPM1 (zinc finger protein, FOG family member 1)
